# hemorrhagic disease

Organism: Xenopus tropicalis
Source: Alliance of Genome Resources disease annotations
Further genes annotated only to more specific terms: 355
Evidence codes: IEA electronic annotation

Spontaneous or near spontaneous bleeding caused by a defect in clotting mechanisms (BLOOD COAGULATION DISORDERS) or another abnormality causing a structural flaw in the blood vessels (HEMOSTATIC DISORDERS).

Associated genes (1):
- serpine1 (serpin peptidase inhibitor, clade E (nexin, plasminogen activator inhibitor type 1), member 1): implicated via orthology, IEA based on SERPINE1 (Hsa)

Identifier: DOID:2213
Synonyms: ABNORMAL BLEEDING; hemorrhagic diatheses; hemorrhagic diathesis; hemorrhagic disorder; hemorrhagic disorders
Parent terms: is a blood coagulation disease
Child terms with annotated genes: alpha-2-plasmin inhibitor deficiency (1); disseminated intravascular coagulation (16); vitamin K deficiency bleeding (2); factor VIII deficiency (31); hemophilia B (2); factor XIII deficiency (3); factor VII deficiency (1); factor V deficiency (2); blood platelet disease (167); factor X deficiency (1); factor XI deficiency (1); factor XII deficiency (1); prothrombin deficiency (2); congenital afibrinogenemia (3); purpura (34); vascular hemostatic disease (201); Wiskott-Aldrich syndrome (4)
